Organism: Rattus norvegicus
Source: Rat Genome Database disease ontology annotations
Evidence codes: ISO sequence orthology

Genes annotated directly (1):
- Kcnn4 (potassium calcium-activated channel subfamily N member 4): ISO from OMIM; ISO from ClinVar PMID:25741868

Disease: dehydrated hereditary stomatocytosis 2
A dehydrated hereditary stomatocytosis that has material basis in heterozygous mutation in the KCNN4 gene on chromosome 19q13.31.
Identifier: DOID:0111577
Synonyms: DHS2; KCNN4-RELATED CONDITION
Parent terms: is a autosomal dominant disease; is a dehydrated hereditary stomatocytosis
